microRNA set: CTD-2013N24.2
Species: Homo sapiens
Database: miEAA, NPInter precursor

microRNAs (1):
hsa-mir-216b
